Factor: NKX2-1 (NK2 homeobox 1) (part 1 of 6)
Species: Homo sapiens
Database: GTRD 20.06
Method: at least one ChIP-seq meta-cluster of the factor in the promoter, -1000 to +100 bp from the transcription start site

Bound genes (16234):
7SK, A2M-AS1, AAAS, AACS, AACSP1, AADACP1, AADAT, AAGAB, AAK1, AAMDC, AAMP, AANAT, AAR2, AARD, AARS1, AARS2, AARSD1, AASDH, AASDHPPT, AASS, AATBC, AATF, ABAT, ABCA10, ABCA11P,
ABCA13, ABCA15P, ABCA17P, ABCA3, ABCA4, ABCA5, ABCA7, ABCB10, ABCB11, ABCB4, ABCB6, ABCB7, ABCB8, ABCB9, ABCC1, ABCC10, ABCC12, ABCC2, ABCC3, ABCC4, ABCC5, ABCC5-AS1, ABCC8, ABCD1, ABCD2,
ABCD3, ABCD4, ABCE1, ABCF1, ABCF2, ABCF3, ABCG2, ABHD10, ABHD11, ABHD12, ABHD14A-ACY1, ABHD16A, ABHD17A, ABHD17B, ABHD17C, ABHD18, ABHD2, ABHD3, ABHD4, ABHD5, ABI1, ABI3BP, ABL1, ABL2, ABLIM1,
ABLIM2, ABLIM3, ABR, ABRACL, ABRAXAS1, ABRAXAS2, ABT1, ABTB2, AC000035.1, AC000058.1, AC002310.2, AC002310.4, AC002384.1, AC002550.2, AC003087.1, AC003092.1, AC003102.1, AC003685.1, AC003965.2, AC003982.1, AC003991.1, AC004053.1, AC004054.1, AC004160.1, AC004223.2,
AC004233.1, AC004263.1, AC004477.2, AC004584.1, AC004691.1, AC004771.3, AC004771.4, AC004817.3, AC004825.2, AC004832.5, AC004869.2, AC004895.1, AC004908.2, AC004917.1, AC005005.3, AC005019.2, AC005082.1, AC005100.1, AC005256.1, AC005280.1, AC005288.1, AC005323.1, AC005324.5, AC005332.1, AC005332.4,
AC005332.6, AC005342.1, AC005355.1, AC005392.1, AC005486.1, AC005519.1, AC005523.1, AC005540.1, AC005606.2, AC005614.1, AC005618.1, AC005625.1, AC005692.1, AC005692.2, AC005696.1, AC005703.1, AC005703.2, AC005736.2, AC005759.1, AC005779.1, AC005786.2, AC005828.4, AC005837.4, AC005908.2, AC005912.2,
AC005920.1, AC005921.2, AC005972.1, AC005972.3, AC006026.3, AC006076.1, AC006115.1, AC006116.9, AC006159.2, AC006213.2, AC006238.1, AC006449.2, AC006450.1, AC006504.7, AC006947.1, AC006960.3, AC007029.1, AC007036.2, AC007036.3, AC007114.2, AC007126.1, AC007249.1, AC007250.1, AC007375.3, AC007403.1,
AC007495.1, AC007601.2, AC007663.3, AC007686.2, AC007731.3, AC007849.1, AC007879.2, AC007881.3, AC007950.2, AC007953.1, AC007996.1, AC007998.4, AC008063.2, AC008083.2, AC008083.3, AC008250.1, AC008280.3, AC008438.2, AC008443.4, AC008507.2, AC008522.1, AC008539.1, AC008543.5, AC008572.1, AC008622.2,
AC008655.2, AC008667.3, AC008667.4, AC008686.1, AC008703.1, AC008735.2, AC008738.1, AC008750.5, AC008764.5, AC008875.1, AC008897.2, AC008914.1, AC009063.3, AC009088.3, AC009093.4, AC009093.6, AC009097.4, AC009102.2, AC009120.5, AC009126.1, AC009127.1, AC009133.2, AC009133.4, AC009269.3, AC009271.1,
AC009309.1, AC009403.2, AC009486.1, AC009495.3, AC009509.2, AC009522.1, AC009630.2, AC009812.1, AC009902.3, AC009961.1, AC010198.1, AC010201.1, AC010223.1, AC010271.2, AC010280.1, AC010319.3, AC010319.5, AC010327.5, AC010333.3, AC010336.1, AC010336.3, AC010387.1, AC010487.3, AC010504.1, AC010542.2,
AC010547.2, AC010654.1, AC010761.2, AC010761.5, AC010761.6, AC010768.2, AC010976.1, AC010997.3, AC010997.5, AC011374.1, AC011389.2, AC011445.2, AC011455.1, AC011466.1, AC011468.3, AC011468.5, AC011481.1, AC011498.1, AC011507.1, AC011511.3, AC011586.1, AC011601.1, AC011611.2, AC011731.1, AC011815.1,
AC011815.2, AC011840.3, AC011990.1, AC012081.1, AC012181.1, AC012181.2, AC012306.2, AC012317.1, AC012358.3, AC012368.1, AC012409.1, AC012409.4, AC012501.2, AC012507.3, AC012508.2, AC012615.1, AC012615.4, AC013356.2, AC013356.3, AC013394.1, AC013401.1, AC013451.2, AC013480.1, AC013546.1, AC013565.3,
AC013762.1, AC015712.1, AC015712.7, AC015795.1, AC015802.4, AC015802.5, AC015813.1, AC015813.4, AC015819.2, AC015849.2, AC015912.3, AC015936.2, AC015967.1, AC016027.1, AC016027.3, AC016526.4, AC016700.3, AC016722.3, AC016738.1, AC016751.2, AC016831.1, AC016876.3, AC017048.3, AC017076.1, AC017083.1,
AC018358.1, AC018511.1, AC018521.3, AC018557.1, AC018558.2, AC018616.1, AC018653.1, AC018767.2, AC018926.2, AC019131.1, AC019197.1, AC019254.1, AC019349.1, AC020611.2, AC020659.2, AC020891.1, AC020910.5, AC020922.4, AC020978.4, AC021594.2, AC022034.4, AC022098.2, AC022098.4, AC022150.2, AC022154.1,
AC022165.1, AC022182.1, AC022201.2, AC022364.1, AC022509.3, AC022509.4, AC022706.1, AC022726.2, AC022784.6, AC022916.1, AC022916.4, AC023043.4, AC023051.1, AC023389.1, AC023509.3, AC023669.1, AC023762.1, AC024361.1, AC024575.1, AC024909.1, AC025162.1, AC025187.1, AC025244.1, AC025265.2, AC025283.2,
AC025287.2, AC025437.4, AC025442.1, AC025539.1, AC025580.3, AC025741.1, AC025766.1, AC025810.1, AC026191.1, AC026202.2, AC026202.3, AC026316.2, AC026333.3, AC026355.3, AC026367.2, AC026401.1, AC026401.2, AC026458.2, AC026461.3, AC026462.4, AC026471.1, AC026471.4, AC026620.1, AC026688.2, AC026770.1,
AC026785.3, AC026803.1, AC026803.2, AC027031.2, AC027097.2, AC027117.1, AC027277.2, AC027279.2, AC027287.2, AC027307.1, AC027335.1, AC027644.3, AC027763.2, AC027801.1, AC027801.3, AC032019.1, AC032019.2, AC034102.3, AC034223.1, AC034238.2, AC040904.1, AC040914.1, AC044839.2, AC048341.2, AC048387.1,
AC051619.6, AC051619.7, AC051619.8, AC051649.1, AC053503.5, AC055811.1, AC055811.3, AC064801.1, AC064807.3, AC064836.2, AC067817.1, AC067930.1, AC068057.1, AC068134.2, AC068189.1, AC068196.1, AC068205.2, AC068234.3, AC068295.1, AC068418.1, AC068594.1, AC068675.1, AC068724.1, AC068726.1, AC068831.6,
AC068987.2, AC069185.1, AC069209.1, AC069213.1, AC069234.1, AC069234.5, AC073050.1, AC073263.2, AC073283.2, AC073314.1, AC073325.1, AC073389.1, AC073508.3, AC073657.1, AC073842.1, AC073842.2, AC073896.4, AC073957.1, AC074032.1, AC074044.1, AC074050.2, AC074135.1, AC074194.1, AC074212.1, AC074286.1,
AC078846.1, AC078850.2, AC078883.2, AC078929.1, AC079193.2, AC079305.1, AC079313.2, AC079328.2, AC079384.1, AC079411.1, AC079414.3, AC079447.1, AC079760.1, AC079942.1, AC080013.5, AC080078.1, AC080129.1, AC083801.2, AC083843.2, AC083880.1, AC083900.1, AC084018.2, AC084036.1, AC084082.1, AC084125.1,
AC084211.1, AC084346.1, AC084781.2, AC084871.1, AC087190.2, AC087239.1, AC087260.1, AC087280.2, AC087289.2, AC087292.1, AC087392.5, AC087393.2, AC087501.2, AC087518.1, AC087521.3, AC087588.2, AC087612.1, AC087620.1, AC087627.1, AC087749.2, AC090023.2, AC090109.1, AC090409.1, AC090587.2, AC090589.2,
AC090607.5, AC090630.1, AC090692.1, AC090739.1, AC090791.1, AC090826.2, AC091045.1, AC091053.1, AC091173.1, AC091212.1, AC091271.1, AC091489.1, AC091564.2, AC091588.2, AC091820.2, AC091849.2, AC091891.1, AC091965.1, AC092067.1, AC092119.2, AC092120.1, AC092140.1, AC092155.1, AC092171.4, AC092265.1,
AC092279.1, AC092295.1, AC092354.1, AC092422.1, AC092431.1, AC092468.1, AC092611.3, AC092620.2, AC092634.4, AC092669.1, AC092673.1, AC092675.1, AC092720.1, AC092747.1, AC092807.1, AC092807.2, AC092807.3, AC092839.2, AC092920.1, AC092941.2, AC092944.1, AC093010.2, AC093227.1, AC093249.2, AC093277.1,
AC093424.1, AC093503.1, AC093512.1, AC093702.1, AC093821.1, AC093843.1, AC093865.1, AC093904.1, AC093904.4, AC093911.1, AC095057.2, AC096536.2, AC096540.1, AC096558.2, AC096577.1, AC096736.2, AC096920.1, AC097358.2, AC097372.1, AC097461.1, AC097532.2, AC098614.1, AC098820.3, AC098850.2, AC098859.2,
AC098868.1, AC098934.4, AC099066.1, AC099343.2, AC099508.1, AC099524.1, AC099541.1, AC099552.3, AC099681.3, AC100778.1, AC100778.3, AC100781.1, AC100791.1, AC100791.2, AC100793.2, AC100830.2, AC100835.1, AC100861.2, AC100872.2, AC103724.3, AC103925.1, AC103952.1, AC103987.2, AC104123.1, AC104135.1,
AC104187.1, AC104506.1, AC104521.1, AC104534.1, AC104564.4, AC104640.1, AC104653.2, AC104662.2, AC104695.4, AC104777.1, AC104985.2, AC105137.2, AC105206.1, AC105227.1, AC105271.1, AC105275.1, AC105290.1, AC105345.1, AC105935.1, AC106028.2, AC106028.4, AC106028.5, AC106037.3, AC106732.1, AC106739.1,
AC106791.2, AC106795.3, AC106874.1, AC106886.3, AC106892.1, AC107375.1, AC107884.2, AC108066.1, AC108067.1, AC108134.2, AC108136.1, AC108482.1, AC108488.2, AC108673.2, AC108751.4, AC109322.1, AC109347.2, AC110716.1, AC110716.2, AC110769.2, AC110921.1, AC111149.2, AC111170.1, AC111182.1, AC112220.2,
AC113143.1, AC113189.3, AC113391.2, AC113418.1, AC114488.3, AC114489.1, AC114730.1, AC114956.1, AC114956.3, AC115102.1, AC115989.1, AC116021.1, AC116025.2, AC116337.3, AC116351.2, AC117383.1, AC118553.1, AC118658.1, AC118754.2, AC118755.1, AC120024.1, AC121338.1, AC121338.2, AC121761.2, AC123595.2,
AC123912.1, AC124067.1, AC124067.4, AC124276.1, AC124283.1, AC125421.2, AC125494.1, AC125603.1, AC125613.1, AC126178.1, AC126696.1, AC126773.6, AC127002.2, AC127521.1, AC127537.1, AC128709.3, AC129492.2, AC131212.1, AC131235.3, AC131254.2, AC131391.1, AC132872.1, AC132872.3, AC133106.1, AC133550.3,
AC133552.5, AC133865.1, AC133919.1, AC134043.2, AC134349.1, AC135050.4, AC135050.5, AC135166.1, AC135178.4, AC135279.4, AC135371.1, AC135782.3, AC136475.4, AC137936.1, AC138123.1, AC138207.4, AC138360.1, AC139149.1, AC139493.2, AC139530.1, AC142472.1, AC145285.2, AC145285.3, AC145285.6, AC147067.1,
AC211433.2, AC233992.3, AC241644.1, AC242426.2, AC242426.3, AC243585.2, AC243967.3, AC244034.2, AC245014.1, AC245052.1, AC245140.2, AC245884.1, AC245884.8, AC254629.1, AC254633.1, ACAA1, ACAA2, ACACA, ACACB, ACAD10, ACAD11, ACAD8, ACAD9, ACADL, ACADM,
ACADS, ACADSB, ACAN, ACAP3, ACAT1, ACAT2, ACBD3, ACBD4, ACBD5, ACCS, ACD, ACE2, ACE2-DT, ACER2, ACER3, ACHE, ACIN1, ACKR2, ACKR3, ACLY, ACMSD, ACNATP, ACO2, ACOT13, ACOT2,
ACOT7, ACOT8, ACOT9, ACOX1, ACOX2, ACOX3, ACOXL, ACP1, ACP2, ACP3, ACP6, ACSF3, ACSL1, ACSL3, ACSL4, ACSL5, ACSM1, ACSM3, ACSS2, ACSS3, ACTA2, ACTA2-AS1, ACTB, ACTBL2, ACTG1P16,
ACTG1P25, ACTL10, ACTL6A, ACTL7A, ACTMAP, ACTN1, ACTN1-DT, ACTN3, ACTN4, ACTR10, ACTR1A, ACTR1B, ACTR2, ACTR3, ACTR3B, ACTR3C, ACTR5, ACTR6, ACVR1, ACVR1B, ACVR1C, ACVR2A, ACVR2B, ACVR2B-AS1, ACY1,
ACY3, ACYP2, AD000671.3, ADAD2-AS1, ADAM10, ADAM15, ADAM17, ADAM22, ADAM28, ADAM29, ADAM7-AS2, ADAM9, ADAMTS1, ADAMTS15, ADAMTS18, ADAMTS20, ADAMTS3, ADAMTS6, ADAMTS7P4, ADAMTSL1, ADAMTSL2, ADAMTSL4, ADAMTSL5, ADAP1, ADAP2,
ADAR, ADARB2, ADAT1, ADAT2, ADAT3, ADCK2, ADCK5, ADCY3, ADCY7, ADCY9, ADCYAP1, ADCYAP1R1, ADD1, ADD3, ADD3-AS1, ADGRB2, ADGRD1, ADGRE5, ADGRF1, ADGRF3, ADGRF4, ADGRF5, ADGRG1, ADGRG6, ADGRL1,
ADGRL1-AS1, ADGRL2, ADGRL3, ADGRV1, ADH1C, ADH5, ADH7, ADHFE1, ADIPOQ, ADIPOR1, ADIPOR2, ADISSP, ADK, ADM, ADNP, ADNP2, ADO, ADORA1, ADORA2B, ADPGK, ADPGK-AS1, ADPRH, ADPRHL1, ADPRM, ADPRS,
ADRA1A, ADRB1, ADRM1, ADSL, ADSS1, ADSS2, ADTRP, AEBP2, AF015720.1, AF064860.1, AF111167.1, AF111169.2, AF121898.1, AF124730.1, AF129075.2, AF131216.4, AF213884.3, AFAP1, AFAP1-AS1, AFDN, AFF1, AFF4, AFG1L, AFG2A, AFG2B,
AFG3L1P, AFG3L2, AFMID, AFTPH, AGA, AGAP1, AGAP3, AGBL2, AGBL3, AGBL4, AGBL4-AS1, AGBL5, AGBL5-AS1, AGFG1, AGFG2, AGGF1, AGK, AGK-DT, AGL, AGMO, AGO1, AGO2, AGO4, AGPAT1, AGPAT3,
AGPAT4, AGPS-DT, AGR2, AGR3, AGTPBP1, AGTRAP, AHCTF1, AHCY, AHCYL1, AHCYL2, AHI1, AHI1-DT, AHNAK, AHNAK2, AHR, AHSA1, AHSA2P, AIDA, AIFM1, AIG1, AIM2, AIMP1, AIMP2, AIP, AIRIM,
AJ009632.1, AJUBA, AK2, AK3, AK4, AK5, AK9, AKAP1, AKAP1-DT, AKAP10, AKAP11, AKAP12, AKAP13, AKAP17A, AKAP19, AKAP2, AKAP3, AKAP5, AKAP6, AKAP7, AKAP8L, AKAP9, AKIRIN1, AKIRIN2, AKNA,
AKNAD1, AKR1B1, AKR1B10, AKR1B15, AKR1D1, AKR1E2, AKR7A2, AKR7L, AKT1, AKT1S1, AKT2, AKT3, AKTIP, AL008635.1, AL008718.2, AL008721.2, AL009181.1, AL020997.2, AL021578.1, AL021707.8, AL021878.2, AL022157.1, AL022310.1, AL022313.2, AL022328.1,
AL022724.2, AL023581.1, AL023803.3, AL023806.1, AL023881.1, AL024474.2, AL031432.3, AL031663.3, AL031665.2, AL031668.1, AL031767.1, AL033381.2, AL033384.1, AL033528.2, AL034376.2, AL034428.1, AL034548.1, AL035045.1, AL035427.1, AL035658.1, AL035701.1, AL049539.1, AL049612.1, AL049780.2, AL049869.2,
AL049874.3, AL050320.1, AL050327.1, AL050403.2, AL078599.2, AL080276.2, AL080317.1, AL109614.1, AL109945.1, AL117332.1, AL117335.1, AL117378.2, AL118508.2, AL118558.3, AL121672.1, AL121759.2, AL121761.1, AL121885.1, AL121890.5, AL121917.2, AL121929.1, AL121944.1, AL121970.1, AL121985.1, AL122008.1,
AL122010.1, AL122125.1, AL132801.1, AL132857.1, AL133304.1, AL133304.2, AL133304.3, AL133410.1, AL133467.2, AL133551.1, AL135905.1, AL135923.1, AL136099.1, AL136141.1, AL136164.4, AL136298.1, AL136376.1, AL136982.7, AL137060.3, AL137071.1, AL137796.1, AL137802.2, AL137856.1, AL138690.1, AL138760.1,
AL138762.1, AL138831.1, AL138831.2, AL138885.2, AL138995.1, AL139035.1, AL139099.4, AL139130.1, AL139280.1, AL139317.3, AL139383.1, AL139384.2, AL139412.1, AL139420.2, AL139807.1, AL157359.2, AL157371.1, AL157392.3, AL157400.4, AL157400.5, AL157413.1, AL157937.1, AL157938.2, AL157944.1, AL158069.1,
AL158151.3, AL158152.2, AL158211.2, AL158801.3, AL158835.2, AL158847.1, AL160291.1, AL160313.1, AL160408.2, AL160408.4, AL160411.1, AL161421.1, AL161640.1, AL161734.1, AL161756.1, AL161896.1, AL161937.1, AL162231.2, AL162258.2, AL162311.3, AL162464.1, AL162497.1, AL162511.1, AL162591.2, AL162595.2,
AL163953.1, AL352955.1, AL352984.1, AL353604.1, AL353651.1, AL353708.1, AL353708.3, AL353771.1, AL353803.2, AL354824.1, AL354919.1, AL354919.2, AL354950.1, AL355001.2, AL355073.1, AL355075.3, AL355075.4, AL355076.2, AL355297.2, AL355297.3, AL355303.1, AL355472.2, AL355490.2, AL356019.1, AL356277.2,
AL356441.1, AL356488.2, AL356489.2, AL356859.1, AL357033.3, AL357140.2, AL357314.1, AL357315.1, AL357793.1, AL358472.4, AL358613.2, AL358779.1, AL358781.1, AL358790.1, AL358933.1, AL359182.1, AL359378.1, AL359397.1, AL359636.1, AL359710.1, AL359711.2, AL359878.1, AL359915.1, AL360012.1, AL360268.1,
AL360270.3, AL365295.1, AL365356.4, AL365436.2, AL390254.1, AL390816.2, AL391069.3, AL391262.1, AL391421.1, AL391645.1, AL391834.1, AL391863.2, AL392046.1, AL442125.1, AL442128.2, AL445248.1, AL445309.1, AL445649.1, AL445685.1, AL449266.1, AL450267.1, AL450344.3, AL450469.1, AL450992.1, AL451042.1,
AL451069.2, AL451085.1, AL451137.2, AL499627.1, AL512380.1, AL512488.1, AL512604.3, AL512649.2, AL512791.1, AL513211.1, AL513314.1, AL513314.2, AL513321.2, AL513327.3, AL583722.2, AL589642.2, AL589935.1, AL590133.1, AL590302.1, AL590490.1, AL590644.1, AL590666.3, AL590714.1, AL590787.1, AL591222.1,
AL591503.1, AL591848.3, AL592071.1, AL592295.4, AL592431.1, AL596223.2, AL596244.1, AL603840.1, AL606834.1, AL627171.1, AL645608.1, AL645939.4, AL645941.1, AL662844.3, AL662844.4, AL683807.2, AL683813.1, AL683887.1, AL691403.2, AL691482.3, AL713965.1, AL731577.1, AL731577.2, AL807740.1, AL807752.2,
AL807761.3, AL844908.2, AL928596.1, ALAD, ALAS1, ALCAM, ALDH18A1, ALDH1A1, ALDH1A2, ALDH3A2, ALDH3B1, ALDH3B2, ALDH4A1, ALDH5A1, ALDH6A1, ALDH7A1, ALDH9A1, ALDOA, ALDOC, ALG1, ALG10, ALG10B, ALG11, ALG12, ALG13,
ALG14, ALG1L2, ALG2, ALG3, ALG5, ALG9, ALKBH1, ALKBH2, ALKBH3, ALKBH3-AS1, ALKBH5, ALKBH6, ALKBH8, ALMS1, ALMS1P1, ALOX12P2, ALOX5AP, ALOXE3, ALPK1, ALPL, ALPP, ALS2, AMBRA1, AMD1, AMDHD1,
AMER1, AMFR, AMIGO2, AMIGO3, AMMECR1, AMMECR1L, AMN, AMN1, AMN1-AS1, AMOTL1, AMOTL2, AMPD2, AMPD3, AMZ1, AMZ2, AMZ2P1, ANAPC1, ANAPC10, ANAPC13, ANAPC15, ANAPC16, ANAPC4, ANAPC5, ANAPC7, ANG,
ANGEL1, ANGEL2, ANGPTL4, ANK1, ANK2, ANK3, ANKDD1A, ANKDD1B, ANKFN1, ANKFY1, ANKHD1, ANKHD1-DT, ANKHD1-EIF4EBP3, ANKIB1, ANKK1, ANKMY1, ANKRA2, ANKRD1, ANKRD10, ANKRD11, ANKRD11-AS2, ANKRD12, ANKRD13A, ANKRD13B, ANKRD13C,
ANKRD13C-DT, ANKRD13D, ANKRD16, ANKRD17, ANKRD17-DT, ANKRD18B, ANKRD2, ANKRD20A11P, ANKRD20A5P, ANKRD22, ANKRD23, ANKRD24, ANKRD26, ANKRD27, ANKRD28, ANKRD29, ANKRD30B, ANKRD33BP1, ANKRD34A, ANKRD36, ANKRD36B, ANKRD36BP2, ANKRD39, ANKRD40, ANKRD40CL,
ANKRD42, ANKRD42-DT, ANKRD44, ANKRD46, ANKRD49, ANKRD50, ANKRD53, ANKRD54, ANKRD55, ANKRD55-AS1, ANKRD6, ANKRD60, ANKRD62, ANKRD65, ANKS1B, ANKS3, ANKS6, ANKUB1, ANKZF1, ANLN, ANO1, ANO10, ANO3, ANO4, ANO6,
ANO8, ANO9, ANP32A, ANP32E, ANTKMT, ANTXR1, ANTXR2, ANTXRL, ANXA1, ANXA10, ANXA11, ANXA13, ANXA2, ANXA2R-AS1, ANXA3, ANXA4, ANXA5, ANXA6, ANXA9, AOAH, AOAH-IT1, AOPEP, AOX1, AP000347.2, AP000350.5,
AP000402.1, AP000424.2, AP000432.1, AP000640.1, AP000757.2, AP000769.2, AP000781.1, AP000842.1, AP000864.1, AP000892.1, AP000894.4, AP001046.1, AP001062.2, AP001063.1, AP001107.3, AP001107.5, AP001160.2, AP001160.3, AP001172.1, AP001172.2, AP001178.1, AP001178.3, AP001208.1, AP001267.1, AP001267.2,
AP001267.4, AP001269.4, AP001341.1, AP001363.2, AP001412.1, AP001432.1, AP001437.1, AP001619.1, AP001625.1, AP001652.1, AP001922.2, AP001922.6, AP001972.2, AP001972.4, AP002008.1, AP002340.1, AP002358.1, AP002478.2, AP002768.1, AP002770.1, AP003027.1, AP003031.1, AP003059.2, AP003064.1, AP003068.1,
AP003168.2, AP003174.1, AP003393.1, AP003396.3, AP003419.2, AP003419.3, AP003472.2, AP003555.1, AP004609.1, AP004609.3, AP005131.2, AP005137.2, AP005264.1, AP005329.3, AP005432.1, AP006748.1, AP1B1, AP1G1, AP1G2, AP1S1, AP1S3, AP2A1, AP2A2, AP2B1, AP2M1,
AP2S1, AP3B1, AP3D1, AP3M1, AP3M2, AP3S1, AP3S2, AP4B1, AP4E1, AP4M1, AP4S1, AP5M1, AP5Z1, APAF1, APBA1, APBA2, APBA3, APBB1, APBB2, APBB3, APC, APEH, APEX1, APEX2, APH1A,
API5, APLF, APLP1, APLP2, APMAP, APOBEC1, APOBEC3A, APOBEC3B, APOBEC3C, APOBEC3D, APOBEC3H, APOD, APOH, APOL2, APOL6, APOLD1, APOLTP, APOM, APOO, APPBP2, APPL2, APTR, APTX, AQP1, AQP3,
AQP4, AQP5, AQP5-AS1, AQP6, AQR, ARAP1, ARAP2, ARB2A, AREG, AREL1, ARF1, ARF3, ARF4, ARF5, ARF6, ARFGAP2, ARFGAP3, ARFGEF1, ARFGEF1-DT, ARFIP1, ARFIP2, ARFRP1, ARG2, ARHGAP1, ARHGAP11A,
ARHGAP11B-DT, ARHGAP12, ARHGAP15, ARHGAP17, ARHGAP19, ARHGAP19-SLIT1, ARHGAP20, ARHGAP21, ARHGAP23, ARHGAP24, ARHGAP26, ARHGAP27, ARHGAP28, ARHGAP32, ARHGAP33, ARHGAP35, ARHGAP4, ARHGAP42-AS1, ARHGAP44-AS1, ARHGAP45, ARHGAP5, ARHGDIB, ARHGEF1, ARHGEF12, ARHGEF17,
ARHGEF19, ARHGEF2, ARHGEF2-AS1, ARHGEF2-AS2, ARHGEF28, ARHGEF37, ARHGEF38, ARHGEF38-IT1, ARHGEF39, ARHGEF6, ARHGEF7, ARHGEF9, ARID1A, ARID1B, ARID2, ARID3B, ARID4A, ARID4B, ARID5A, ARID5B, ARIH1, ARIH2, ARK2N, ARL1, ARL13B,
ARL14, ARL14EP, ARL14EPL, ARL16, ARL2, ARL2-SNX15, ARL2BP, ARL3, ARL4A, ARL4D, ARL5A, ARL5B, ARL6, ARL6IP1, ARL6IP5, ARL6IP6, ARL8B, ARMC1, ARMC10, ARMC12, ARMC5, ARMC6, ARMC7, ARMC8, ARMC9,
ARMCX2, ARMCX3, ARMCX4, ARMCX6, ARMH1, ARMH2, ARMH3, ARMH4, ARNT, ARNT2, ARPC1A, ARPC2, ARPC3, ARPC4, ARPC4-TTLL3, ARPC5, ARPC5L, ARPIN, ARPIN-AP3S2, ARPP19, ARRB1, ARRB2, ARRDC1, ARRDC2, ARRDC3,
ARRDC3-AS1, ARRDC4, ARSB, ARSD, ARSF, ART5, ARTN, ARV1, ASAH1, ASAP1, ASB15, ASB16-AS1, ASB4, ASB5, ASB6, ASB7, ASB8, ASB9, ASCC1, ASCC2, ASF1A, ASF1B, ASGR1, ASH1L, ASH2L,
ASIC1, ASL, ASNS, ASNSD1, ASPH, ASPHD1, ASPM, ASPSCR1, ASRGL1, ASS1, ASTE1, ASTL, ASTN1, ASXL1, ASXL2, ASXL3, ATAD1, ATAD2, ATAD2B, ATAD3A, ATAD3B, ATAD3C, ATAD5, ATAT1, ATE1,
ATF1, ATF2, ATF3, ATF4, ATF5, ATF6, ATF6-DT, ATF6B, ATF7, ATF7-NPFF, ATF7IP, ATF7IP2, ATG10, ATG101, ATG12, ATG14, ATG16L1, ATG16L2, ATG2A, ATG3, ATG4A, ATG4B, ATG4C, ATG4D, ATG5,
ATG7, ATG9A, ATG9B, ATIC, ATL2, ATL3, ATM, ATMIN, ATN1, ATOH1, ATOH8, ATOSA, ATOSB, ATOX1, ATP10A, ATP10A-DT, ATP10B, ATP10D, ATP11A, ATP13A1, ATP13A2, ATP13A3, ATP13A4, ATP1A1, ATP1A1-AS1,
ATP1B1, ATP1B3, ATP23, ATP2A2, ATP2A3, ATP2B1, ATP2B4, ATP2C1, ATP2C2, ATP5F1A, ATP5F1B, ATP5F1C, ATP5IF1, ATP5MC1, ATP5MC2, ATP5MC3, ATP5ME, ATP5MF, ATP5MF-PTCD1, ATP5MG, ATP5MGL, ATP5MGP3, ATP5MJ, ATP5MK, ATP5PB,
ATP5PD, ATP5PF, ATP5PO, ATP6AP1, ATP6AP1-DT, ATP6AP2, ATP6V0A1, ATP6V0A2, ATP6V0A4, ATP6V0B, ATP6V0CP3, ATP6V0D1, ATP6V0D1-DT, ATP6V0D2, ATP6V0E2, ATP6V0E2-AS1, ATP6V1A, ATP6V1B1, ATP6V1B1-AS1, ATP6V1B2, ATP6V1C1, ATP6V1C2, ATP6V1D, ATP6V1E1, ATP6V1E2,
ATP6V1F, ATP6V1FP1, ATP6V1G1, ATP6V1G1P2, ATP6V1G2, ATP6V1G2-DDX39B, ATP6V1H, ATP7A, ATP7B, ATP8A1, ATP8B1, ATP8B1-AS1, ATP8B2, ATP8B3, ATP8B4, ATP8B5P, ATP9B, ATPAF2, ATPSCKMT, ATR, ATRAID, ATRN, ATRX, ATXN1, ATXN10,
ATXN1L, ATXN2, ATXN2L, ATXN3, ATXN7, ATXN7L1, ATXN7L2, ATXN7L3, ATXN7L3B, AUNIP, AUP1, AURKA, AURKAIP1, AURKB, AUTS2, AVPI1, AVPR1B, AVPR1B-DT, AWAT1, AXDND1, AXIN1, AXIN2, AXL, AZGP1, AZI2,
AZIN1, AZIN2, B2M, B3GALNT2, B3GALT4, B3GALT5, B3GALT9, B3GAT3, B3GNT2, B3GNT3, B3GNT5, B3GNT6, B3GNT7, B3GNT9, B4GALNT3, B4GALT1, B4GALT1-AS1, B4GALT2, B4GALT4, B4GALT5, B4GALT6, B4GAT1, B4GAT1-DT, B9D1, B9D2,
BAALC, BABAM1, BABAM2, BACC1, BACE1, BACH1-IT1, BACH2, BAD, BAG1, BAG3, BAG6, BAHCC1, BAIAP2, BAIAP2-DT, BAIAP2L1, BAIAP3, BAK1, BANCR, BANF1, BANK1, BANP, BAP1, BARD1, BARX2, BASP1,
BATF2, BAX, BAZ1A, BAZ1A-AS1, BAZ1B, BAZ2A, BAZ2B, BBC3, BBIP1, BBIP1P1, BBLN, BBOF1, BBOX1, BBOX1-AS1, BBS1, BBS12, BBS2, BBS4, BBS5, BBS9, BBX, BCAM, BCAN-AS2, BCAP29, BCAP31,
BCAR1, BCAR3, BCAR4, BCAS2, BCAS3, BCAT2, BCDIN3D, BCDIN3D-AS1, BCKDHA, BCKDHB, BCKDK, BCL10, BCL11A, BCL11B, BCL2, BCL2A1, BCL2L1, BCL2L12, BCL2L13, BCL2L14, BCL2L2, BCL2L2-PABPN1, BCL3, BCL6, BCL7B,
BCL9, BCL9L, BCLAF1, BCO2, BCOR, BCORL1, BCR, BCRP2, BCS1L, BCYRN1, BDH1, BDH2, BDKRB1, BDKRB2, BDNF, BDNF-AS, BDP1, BECN1, BEGAIN, BEND3P2, BEND5, BEST1, BEST3, BET1, BET1L,
BEX1, BEX3, BFAR, BFSP1, BHLHA15, BHLHE22, BHLHE22-AS1, BHLHE40, BHLHE40-AS1, BHMT, BICD1, BICD1-AS1, BICD2, BICDL1, BICDL2, BICRA, BICRAL, BID, BIN1, BIN2, BIN3, BIRC2, BIRC3, BIRC5, BIVM,
BKGD, BLACAT1, BLCAP, BLMH, BLNK, BLOC1S1, BLOC1S3, BLOC1S5, BLOC1S5-TXNDC5, BLOC1S6, BLTP1, BLTP2, BLTP3A, BLVRA, BLVRB, BLZF1, BMAL1, BMERB1, BMF, BMP1, BMP2K, BMP3, BMP5, BMPER, BMS1,
BMS1P4, BMS1P4-AGAP5, BMX, BNC2, BNIP1, BNIP2, BNIP3, BNIP3L, BNIP3P11, BNIP3P25, BNIP3P26, BNIP3P8, BNIPL, BOC, BOD1, BOD1L1, BOLA1, BOLL, BORA, BORCS5, BORCS7, BORCS8, BPGM, BPHL, BPIFB9P,
BPIFC, BPNT1, BPNT2, BPTF, BRAF, BRAP, BRAT1, BRCA1, BRD10, BRD2, BRD3OS, BRD8, BRD9P1, BRDT, BRF1, BRF2, BRI3, BRI3BP, BRINP1, BRINP2, BRIP1, BRIX1, BRK1, BRMS1, BRMS1L,
BROX, BRPF1, BRPF3, BRSK1, BRSK2, BRWD1, BRWD3, BSCL2, BSDC1, BSG, BSPRY, BTAF1, BTBD1, BTBD10, BTBD17, BTBD19, BTBD3, BTBD3-AS1, BTBD6, BTBD7, BTBD8, BTC, BTD, BTF3L4, BTG1,
BTG3, BTG3-AS1, BTK, BTN2A1, BTN3A1, BTN3A2, BTN3A3, BTNL12P, BTRC, BUB1, BUB1B, BUB3, BUD13, BUD13-DT, BUD23, BUD31, BX119904.2, BX284668.6, BX323046.1, BX539320.1, BYSL, BZW1, BZW2, C10orf143, C10orf53,
C10orf88, C10orf88B, C10orf95-AS1, C11orf16, C11orf24, C11orf52, C11orf58, C11orf65, C11orf68, C11orf71, C11orf86, C11orf98, C12orf42, C12orf43, C12orf57, C12orf60, C12orf75, C12orf76, C14orf119, C14orf132, C14orf39, C14orf93, C15orf40, C15orf61, C15orf62,
C16orf46, C16orf46-AS1, C16orf86, C16orf95, C16orf95-DT, C16orf96, C17orf100, C17orf107, C17orf67, C17orf75, C18orf32, C18orf54, C19orf12, C19orf25, C19orf33, C19orf38, C19orf44, C19orf47, C19orf48P, C19orf53, C19orf81, C1D, C1GALT1, C1GALT1C1, C1GALT1C1L,
C1orf105, C1orf116, C1orf122, C1orf141, C1orf167, C1orf174, C1orf21, C1orf21-DT, C1orf210, C1orf216, C1orf226, C1orf35, C1orf50, C1orf52, C1orf53, C1orf56, C1orf74, C1QBP, C1QL4, C1QTNF1, C1QTNF3, C1QTNF6, C1QTNF9, C1RL, C20orf144,
C20orf203, C20orf96, C21orf58, C22orf39, C22orf46P, C2CD2L, C2CD3, C2CD4D, C2CD5, C2orf15, C2orf42, C2orf69, C2orf76, C2orf78, C2orf80, C2orf92, C3, C3orf38, C3orf49, C3orf52, C3orf85, C4BPB, C4orf33, C4orf36, C4orf46,
C4orf51, C4orf54, C5AR1, C5AR2, C5orf15, C5orf22, C5orf24, C5orf34, C6orf132, C6orf136, C6orf141, C6orf15, C6orf52, C6orf58, C6orf62, C6orf89, C7, C7orf25, C7orf33, C8orf44, C8orf58, C8orf76, C8orf82, C9orf43, C9orf50,
C9orf72, C9orf78, C9orf85, CA1, CA11, CA12, CA13, CA2, CA5BP1, CA8, CA9, CAAP1, CAB39, CAB39L, CABIN1, CABLES1, CABLES2, CABP1, CABP4, CABYR, CACFD1, CACHD1, CACNA1A, CACNA1D, CACNA1F,
CACNA2D1, CACNA2D4, CACNB1, CACNB2, CACNB3, CACNB4, CACNG2, CACTIN, CACUL1, CACYBP, CAD, CADM1, CADM2, CADPS2, CAGE1, CALCB, CALCOCO1, CALCOCO2, CALCRL, CALD1, CALHM2, CALHM3, CALM1, CALM2, CALM3,
CALR, CALR3, CALU, CAMK1G, CAMK2B, CAMK2D, CAMK2G, CAMKK1, CAMKK2, CAMKMT, CAMLG, CAMP, CAMSAP2, CAMSAP3, CAMTA1, CAMTA2, CAND1, CANT1, CANX, CAP1, CAP2, CAPG, CAPN1, CAPN1-AS1, CAPN10-DT,
CAPN12, CAPN14, CAPN15, CAPN2, CAPN7, CAPN8, CAPN9-AS1, CAPNS1, CAPRIN1, CAPRIN2, CAPS2, CAPZA1, CAPZA2, CAPZB, CARD10, CARD14, CARD19, CARD6, CARD8, CARF, CARHSP1, CARHSP1-DT, CARM1, CARMIL1, CARNMT1,
CARS1, CARS2, CASC11, CASC16, CASC18, CASC2, CASC3, CASD1, CASK, CASKIN2, CASP10, CASP2, CASP3, CASP4, CASP6, CASP7, CASP8, CASP8AP2, CASP9, CAST, CASTOR1, CASTOR2, CASTOR3P, CASZ1, CAT,
CATIP, CATSPER1, CATSPER2P1, CATSPERD, CATSPERE, CATSPERG, CAV1, CAV2, CAV2-DT, CAVIN1, CAVIN2, CBFA2T2, CBFB, CBLB, CBLC, CBLL1, CBLN3, CBR4, CBX1, CBX3, CBX3P2, CBX5, CBX8, CBY1, CC2D1B,
CC2D2A, CC2D2B, CCAR1, CCAR2, CCDC102B, CCDC106, CCDC107, CCDC117, CCDC12, CCDC121, CCDC124, CCDC125, CCDC126, CCDC127, CCDC13, CCDC134, CCDC137, CCDC138, CCDC14, CCDC142, CCDC146, CCDC148, CCDC149, CCDC15, CCDC150,
CCDC157, CCDC159, CCDC162P, CCDC163, CCDC167, CCDC171, CCDC174, CCDC175, CCDC178, CCDC18, CCDC181, CCDC183, CCDC186, CCDC190, CCDC191, CCDC192, CCDC194, CCDC198, CCDC22, CCDC25, CCDC28A, CCDC28A-AS1, CCDC28B, CCDC3, CCDC30,
CCDC32, CCDC33, CCDC34, CCDC38, CCDC39-AS1, CCDC43, CCDC47, CCDC51, CCDC57, CCDC59, CCDC6, CCDC61, CCDC66, CCDC68, CCDC69, CCDC7, CCDC70, CCDC71L, CCDC77, CCDC8, CCDC80, CCDC83, CCDC85A, CCDC85C, CCDC86,
CCDC87, CCDC88A, CCDC88B, CCDC88C, CCDC89, CCDC9, CCDC90B, CCDC91, CCDC93, CCDC97, CCDC9B, CCHCR1, CCK, CCKAR, CCL15, CCL22, CCL27, CCL28, CCM2, CCM2L, CCN1, CCN2, CCN4, CCN5, CCNA2,
CCNB1, CCNB1IP1, CCNB2, CCNC, CCND1, CCND2, CCND3, CCND3P2, CCNDBP1, CCNE2, CCNG1, CCNG2, CCNH, CCNI, CCNI2, CCNJ, CCNJL, CCNK, CCNL1, CCNO, CCNO-DT, CCNT1, CCNT2, CCNY, CCNYL1,
CCP110, CCPG1, CCR1, CCR10, CCR3, CCR7, CCRL2, CCS, CCSAP, CCSER1, CCSER2, CCT2, CCT3, CCT5, CCT6A, CCT6B, CCT6P1, CCT7, CCT8, CCZ1B, CCZ1P1, CD101-AS1, CD109, CD151, CD163L1
